Organism: Homo sapiens
Source: miEAA, GO Annotations indirect mature

microRNAs (11):
hsa-miR-216a-3p hsa-miR-128-3p hsa-miR-3689f hsa-miR-3689e hsa-miR-6715b-3p hsa-miR-340-5p hsa-miR-3163 hsa-miR-3681-3p hsa-miR-1229-3p hsa-miR-3689b-5p hsa-miR-3689a-5p

microRNA set: regulation of ferroptosis (GO:0110075)
